# protein-glutamine gamma-glutamyltransferase activity

Organism: Homo sapiens
Source: Harmonizome dataset GO Molecular Function Annotations 2023
Set type: molecular function
Association: gene-molecular function associations from curated gene annotations
Measurement: association by literature curation

Catalysis of the reaction: protein glutamine + alkylamine = protein N5-alkylglutamine + NH3. This reaction is the formation of the N6-(L-isoglutamyl)-L-lysine isopeptide, resulting in cross-linking polypeptide chains; the gamma-carboxamide groups of peptidyl-glutamine residues act as acyl donors, and the 6-amino-groups of peptidyl-lysine residues act as acceptors, to give intra- and intermolecular N6-(5-glutamyl)lysine cross-links. (Gene Ontology, GO_0003810)

Genes (8):
EPB42 F13A1 TGM1 TGM2 TGM3 TGM4 TGM5 TGM7

Link: http://amigo.geneontology.org/amigo/term/GO:0003810
